microRNA set: TRPC5
Species: Homo sapiens
Database: miEAA, miRTarBase mature

microRNAs (15):
hsa-miR-4789-3p, hsa-miR-29b-2-5p, hsa-miR-6890-3p, hsa-miR-320a-3p, hsa-miR-1913, hsa-miR-466, hsa-miR-4436b-5p, hsa-miR-181a-2-3p, hsa-miR-32-3p, hsa-miR-324-3p, hsa-miR-4672, hsa-miR-6509-3p, hsa-miR-4643, hsa-miR-4313, hsa-miR-3941
